# nutrient uptake: absent (biotin)

Organism: Saccharomyces cerevisiae S288C
Source: Saccharomyces Genome Database phenotype annotations

Genes whose perturbation gives this phenotype (1):
- VHT1 (Vht1p): unspecified, classical genetics, biotin transport rates reduced by >100-fold PMID:10373489

Parent terms: is a nutrient uptake: absent
